Organism: Homo sapiens
Source: DisGeNET, all sources
Class: Neoplastic Process

Score 0.3 or more (8):
EWSR1, HES1, NOTCH2, PMS2, PON1, PTCH1, SMO, HEY1

Score below 0.1, mostly text-mined (11):
LIN28A, HTC2, SMARCB1, CTNNB1, SMARCA4, TP53, VIM, PROM1, NES, LIN28B, MIR371A

Disease: Ependymoblastoma
UMLS: C0700367
